microRNA: hsa-let-7i
Species: Homo sapiens
Database: miRecords validated targets

Validated targets (5):
- BMP2K (BMP2 inducible kinase): PMID 19939273
- DAD1 (defender against cell death 1): PMID 19939273
- EIF4G2 (eukaryotic translation initiation factor 4 gamma 2): PMID 19939273
- FANCD2 (FA complementation group D2): PMID 19939273
- TLR4 (toll like receptor 4): PMID 17660297
